Organism: Homo sapiens
Source: DisGeNET, all sources
Class: Neoplastic Process

Score below 0.1, mostly text-mined (11):
- FOXL2 (forkhead box L2)
- CALB2 (calbindin 2)
- FOXL1 (forkhead box L1)
- GATA4 (GATA binding protein 4)
- GATA6 (GATA binding protein 6)
- INHA (inhibin subunit alpha)
- LHCGR (luteinizing hormone/choriogonadotropin receptor)
- PTCH1 (patched 1)
- STAR (steroidogenic acute regulatory protein)
- STK11 (serine/threonine kinase 11)
- ZFPM2 (zinc finger protein, FOG family member 2)

Disease: Theca cell tumor of ovary
UMLS: C4721567
